Organism: Homo sapiens
Source: Enrichr library Jensen COMPARTMENTS
Set type: proteins located in a subcellular compartment
Resource: http://compartments.jensenlab.org/

Genes (103):
- A4GALT (alpha 1,4-galactosyltransferase (P1PK blood group))
- AGXT (alanine--glyoxylate aminotransferase)
- AK2 (adenylate kinase 2)
- ARX (aristaless related homeobox)
- ATG10 (autophagy related 10)
- ATP5PF (ATP synthase peripheral stalk subunit F6)
- BAG6 (BAG cochaperone 6)
- CA10 (carbonic anhydrase 10 (inactive))
- CLIC1 (CLIC family member 1)
- CLYBL (citramalyl-CoA lyase)
- DECR1 (2,4-dienoyl-CoA reductase 1)
- DHODH (dihydroorotate dehydrogenase (quinone))
- EMP2 (epithelial membrane protein 2)
- EPX (eosinophil peroxidase)
- EXOSC9 (exosome component 9)
- FBP1 (fructose-bisphosphatase 1)
- FBP2 (fructose-bisphosphatase 2)
- FDFT1 (farnesyl-diphosphate farnesyltransferase 1)
- FDPS (farnesyl diphosphate synthase)
- FH (fumarate hydratase)
- FSCN1 (fascin actin-bundling protein 1)
- GABARAPL1 (GABA type A receptor associated protein like 1)
- GABARAPL2 (GABA type A receptor associated protein like 2)
- GAPDH (glyceraldehyde-3-phosphate dehydrogenase)
- GAPDHS (glyceraldehyde-3-phosphate dehydrogenase, spermatogenic)
- GBGT1 (globoside alpha-1,3-N-acetylgalactosaminyltransferase 1 (FORS blood group))
- GCM1 (GCM transcription factor 1)
- GK (glycerol kinase)
- GLIS2 (GLIS family zinc finger 2)
- GLUD1 (glutamate dehydrogenase 1)
- GMPR (guanosine monophosphate reductase)
- GNPAT (glyceronephosphate O-acyltransferase)
- GNPNAT1 (glucosamine-phosphate N-acetyltransferase 1)
- GPI (glucose-6-phosphate isomerase)
- GPT (glutamic--pyruvic transaminase)
- GPT2 (glutamic--pyruvic transaminase 2)
- GRAP2 (GRB2 related adaptor protein 2)
- HK1 (hexokinase 1)
- HK2 (hexokinase 2)
- HPRT1 (hypoxanthine phosphoribosyltransferase 1)
- IMPG2 (interphotoreceptor matrix proteoglycan 2)
- KCNK3 (potassium two pore domain channel subfamily K member 3)
- LDHC (lactate dehydrogenase C)
- LPO (lactoperoxidase)
- MBOAT2 (membrane bound glycerophospholipid O-acyltransferase 2)
- MDH1 (malate dehydrogenase 1)
- MDH2 (malate dehydrogenase 2)
- MT-CYB (mitochondrially encoded cytochrome b)
- MVK (mevalonate kinase)
- ODC1 (ornithine decarboxylase 1)
- PCK1 (phosphoenolpyruvate carboxykinase 1)
- PCK2 (phosphoenolpyruvate carboxykinase 2, mitochondrial)
- PEX10 (peroxisomal biogenesis factor 10)
- PEX11A (peroxisomal biogenesis factor 11 alpha)
- PEX12 (peroxisomal biogenesis factor 12)
- PEX13 (peroxisomal biogenesis factor 13)
- PEX14 (peroxisomal biogenesis factor 14)
- PEX16 (peroxisomal biogenesis factor 16)
- PEX19 (peroxisomal biogenesis factor 19)
- PEX2 (peroxisomal biogenesis factor 2)
- PEX5 (peroxisomal biogenesis factor 5)
- PEX6 (peroxisomal biogenesis factor 6)
- PEX7 (peroxisomal biogenesis factor 7)
- PFKFB3 (6-phosphofructo-2-kinase/fructose-2,6-biphosphatase 3)
- PFKL (phosphofructokinase, liver type)
- PFKM (phosphofructokinase, muscle)
- PFKP (phosphofructokinase, platelet)
- PGD (phosphogluconate dehydrogenase)
- PGK1 (phosphoglycerate kinase 1)
- PGK2 (phosphoglycerate kinase 2)
- PGLS (6-phosphogluconolactonase)
- PGM3 (phosphoglucomutase 3)
- PHKA2 (phosphorylase kinase regulatory subunit alpha 2)
- PITX1 (paired like homeodomain 1)
- PORCN (porcupine O-acyltransferase)
- PPA1 (inorganic pyrophosphatase 1)
- PRR16 (proline rich 16)
- PTGDS (prostaglandin D2 synthase)
- PTGIS (prostaglandin I2 synthase)
- PXMP4 (peroxisomal membrane protein 4)
- RBKS (ribokinase)
- RPE (ribulose-5-phosphate-3-epimerase)
- RPIA (ribose 5-phosphate isomerase A)
- SERPINB9 (serpin family B member 9)
- SHMT1 (serine hydroxymethyltransferase 1)
- SHMT2 (serine hydroxymethyltransferase 2)
- SLC25A17 (solute carrier family 25 member 17)
- SLC6A1 (solute carrier family 6 member 1)
- SLC6A11 (solute carrier family 6 member 11)
- SLC6A13 (solute carrier family 6 member 13)
- SRM (spermidine synthase)
- TALDO1 (transaldolase 1)
- TAT (tyrosine aminotransferase)
- TCHH (trichohyalin)
- TCN2 (transcobalamin 2)
- TKT (transketolase)
- TKTL2 (transketolase like 2)
- TNFRSF10C (TNF receptor superfamily member 10c)
- TPI1 (triosephosphate isomerase 1)
- TPO (thyroid peroxidase)
- TXK (TXK tyrosine kinase)
- UMPS (uridine monophosphate synthetase)
- WDTC1 (WD and tetratricopeptide repeats 1)

Gene list: Glycosome
